# Ppp1r3a

Organism: Mus musculus
Source: miEAA, miRTarBase mature

microRNAs (1):
- mmu-miR-3082-5p
